Organism: Danio rerio
Source: ZFIN single-gene phenotypes, by affected structure or process
Aspect: zebrafish anatomy

Genes whose perturbation gives this phenotype (70):
- akr1a1b (aldo-keto reductase family 1, member A1b (aldehyde reductase)): (protein nitrosylation increased process quality) akr1a1b<uh9/uh9>; y1Tg ZDB-PUB-201201-4
- arl13b (ARF like GTPase 13B): (cystic) arl13b<hi459Tg/hi459Tg> ZDB-PUB-140821-8; (cystic) arl13b<hi459Tg/hi459Tg> ZDB-PUB-040708-1; (cystic) arl13b<hi459Tg/hi459Tg> ZDB-PUB-160830-4
- armc9 (armadillo repeat containing 9): (cystic) armc9<zh503/zh503> ZDB-PUB-200527-4; (cystic) armc9<zh505/zh505> ZDB-PUB-200527-4; (cystic) armc9<zh502/zh502> ZDB-PUB-200527-4; 1 more
- atm (ATM serine/threonine kinase): (swollen) atm<zf3863/zf3863> (TU) ZDB-PUB-220226-4; (neoplastic) atm<zf3863/zf3863> (TU) ZDB-PUB-220226-4; (common lymphoid progenitor increased amount) atm<zf3863/zf3863> (TU) ZDB-PUB-220226-4; 5 more
- atp7a (ATPase copper transporting alpha): (copper-63 increased amount) atp7a<gw71/gw71> ZDB-PUB-180307-4
- camk2g1 (calcium/calmodulin dependent protein kinase II gamma 1): (cystic) WIK/AB + CRISPR1-camk2g1 + CRISPR5-camk2g1 + CRISPR6-camk2g1 + CRISPR7-camk2g1 ZDB-PUB-200403-52
- ccdc40 (coiled-coil domain 40 molecular ruler complex subunit): (cystic) ccdc40<tm138a/tm138a> ZDB-PUB-970210-11; (cystic) ccdc40<tl215/tl215> ZDB-PUB-970210-11; (cystic) ccdc40<ts277/ts277> ZDB-PUB-970210-11; 2 more
- cep290 (centrosomal protein 290): (cystic) AB/TU + MO7-cep290 ZDB-PUB-210623-4; (cystic) AB/TU + MO2-cep290 ZDB-PUB-210623-4; (increased amount) cep290<fb208/fb208> (AB/TU) ZDB-PUB-210623-4; 2 more
- cfap298 (cilia and flagella associated protein 298): (cystic) cfap298<tj271/tj271> ZDB-PUB-160226-23
- csf3r (colony stimulating factor 3 receptor): (neutrophil decreased amount) csf3r<mdu5/mdu5> ZDB-PUB-181127-16; (neutrophil decreased amount) csf3r<mdu5/mdu5>; i114Tg ZDB-PUB-181127-16; (myeloid cell decreased amount) csf3r<mdu5/mdu5>; i114Tg ZDB-PUB-181127-16
- ctns (cystinosin, lysosomal cystine transporter): (cystine increased amount) ctns<sa14661/sa14661> (AB) ZDB-PUB-210911-11; (cystine increased amount) ctns<sa14661/sa14661> ZDB-PUB-170216-2
- cxcl12a (C-X-C motif chemokine ligand 12a): (neutrophil decreased amount) cxcl12a<t30516/t30516> ZDB-PUB-170222-7
- cxcr4b (C-X-C motif chemokine receptor 4b): (neutrophil decreased amount) cxcr4b<t26035/t26035> ZDB-PUB-170222-7
- dnaaf11 (dynein axonemal assembly factor 11): (cystic) dnaaf11<hi3308Tg/hi3308Tg> ZDB-PUB-040708-1; (cystic) dnaaf11<hi3308Tg/hi3308Tg> (AB/TU) ZDB-PUB-080616-15; (cystic) dnaaf11<pd1087/pd1087> ZDB-PUB-131119-2
- dnaaf6 (dynein axonemal assembly factor 6): (cystic) dnaaf6<hi1392Tg/hi1392Tg> ZDB-PUB-040708-1
- drc9 (dynein regulatory complex subunit 9): (decreased amount) WT + MO1-drc9 ZDB-PUB-140513-54
- dync2h1 (dynein cytoplasmic 2 heavy chain 1): (cystic) WT + MO3-dync2h1 ZDB-PUB-131119-2; (cystic) dync2h1<pd1086/pd1086> ZDB-PUB-131119-2
- epb41b (erythrocyte membrane protein band 4.1b): (hyperplastic) epb41b<tm303c/tm303c> (AB) ZDB-PUB-021029-1; (increased size) epb41b<tm303c/tm303c> (AB) ZDB-PUB-021029-1; (nucleate erythrocyte apoptotic) epb41b<tm303c/tm303c> (AB) ZDB-PUB-021029-1
- etfa (electron transfer flavoprotein subunit alpha): (mitochondrion swollen) etfa<vu463/vu463> ZDB-PUB-130710-30; (morphology) etfa<vu463/vu463> ZDB-PUB-130710-30
- etv6 (ETS variant transcription factor 6): (decreased amount) WT + MO2-etv6 ZDB-PUB-141005-5; (decreased amount) WT + MO1-etv6 ZDB-PUB-141005-5
- f11r.1 (F11 receptor, tandem duplicate 1): (vascular endothelium decreased amount) f11r.1<sd43/sd43>; sd24Tg ZDB-PUB-230501-42; (vascular endothelium increased amount) f11r.1<sd43/sd43>; sd24Tg ZDB-PUB-230501-42; (sinusoidal blood vessel endothelium decreased amount) f11r.1<sd43/sd43>; sd24Tg ZDB-PUB-230501-42; 4 more
- fbxl4 (F-box and leucine rich repeat protein 4): (decreased size) fbxl4<sa12470/sa12470> ZDB-PUB-230822-51
- fech (ferrochelatase): (has extra parts of type erythroid lineage cell) fech<m248/m248> (AB) ZDB-PUB-000927-2
- gla (galactosidase, alpha): (decreased amount) gla<huh1/huh1> ZDB-PUB-230109-14; (antioxidant decreased amount) gla<huh1/huh1> (AB/TU) ZDB-PUB-230906-74; (alpha-galactosidase activity decreased process quality) gla<huh1/huh1> (AB/TU) ZDB-PUB-220305-7; 1 more
- gnav1 (guanine nucleotide binding protein (G protein) alpha v1): (increased amount) gnav1<uk10/uk10> (AB/TU) ZDB-PUB-240511-4; (decreased amount) gnav1<uk10/uk10> (AB/TU) ZDB-PUB-240511-4
- hnf1ba (HNF1 homeobox Ba): (cystic) hnf1ba<hi548Tg/hi548Tg> ZDB-PUB-020521-9; (cystic) hnf1ba<hi548Tg/hi548Tg> ZDB-PUB-040708-1; (cystic) hnf1ba<hi548Tg/hi548Tg> ZDB-PUB-011214-8
- ift122 (intraflagellar transport 122 homolog (Chlamydomonas)): (cystic) ift122<jj263/jj263> ZDB-PUB-160930-6
- ift172 (intraflagellar transport 172): (cystic) ift172<pd1085/pd1085> ZDB-PUB-131119-2; (cystic) ift172<pd1085/+>; ift172<hi2211Tg/+> ZDB-PUB-131119-2; (cystic) ift172<hi2211Tg/hi2211Tg> ZDB-PUB-040708-1
- ift38 (intraflagellar transport 38): (cystic) cluap1<hi3959aTg/hi3959aTg> ZDB-PUB-040708-1; (renal glomerulus cystic) cluap1<hi3959aTg/hi3959aTg> (AB/TU) ZDB-PUB-111129-9
- ift57 (intraflagellar transport 57 homolog (Chlamydomonas)): (cystic) ift57<hi3417Tg/hi3417Tg> ZDB-PUB-040708-1
- ift80 (intraflagellar transport 80 homolog (Chlamydomonas)): (cystic) AB + MO1-ift80 ZDB-PUB-100309-25
- ift81 (intraflagellar transport 81 homolog): (cystic) ift81<hi409Tg/hi409Tg> ZDB-PUB-040708-1; (cystic) ift81<hi409Tg/hi409Tg> ZDB-PUB-040719-10
- il2rga (interleukin 2 receptor subunit gamma a): (decreased amount) il2rga<mdu2/mdu2> ZDB-PUB-220227-11; (lymphocyte decreased amount) il2rga<mdu2/mdu2> ZDB-PUB-220227-11; (common myeloid progenitor increased amount) il2rga<mdu2/mdu2> ZDB-PUB-220227-11; 1 more
- invs (inversin): (edematous) WT + MO3-invs ZDB-PUB-080714-8
- jag1a (jagged canonical Notch ligand 1a): (regulation of hematopoietic progenitor cell differentiation decreased process quality) jag1a<kz4/kz4> ZDB-PUB-230501-42; (has fewer parts of type sinusoidal blood vessel endothelium) jag1a<kz4/kz4>; sd24Tg ZDB-PUB-230501-42
- jak3 (Janus kinase 3 (a protein tyrosine kinase, leukocyte)): (myeloid cell decreased amount) jak3<mdu9/mdu9> ZDB-PUB-221028-19; (decreased amount) jak3<mdu9/mdu9> ZDB-PUB-221028-19; (leukocyte infiltrative) jak3<mdu9/mdu9> ZDB-PUB-221028-19; 1 more
- kif3a (kinesin family member 3A): (cystic) kif3a<sa1617/sa1617> ZDB-PUB-160519-37; (cystic) kif3a<pd1084/pd1084> ZDB-PUB-131119-2
- kl (klotho): (decreased amount) kl<zf3212/zf3212> (TU) ZDB-PUB-190912-13
- kri1 (KRI1 homolog): (hematopoietic stem cell decreased amount) kri1<cas002/cas002> ZDB-PUB-150704-3
- mkks (MKKS centrosomal shuttling protein): (edematous) WT + MO1-mkks ZDB-PUB-080714-8
- mks1 (MKS transition zone complex subunit 1): (edematous) WT + MO2-mks1 ZDB-PUB-080714-8
- mmut (methylmalonyl CoA mutase): (mitochondrion morphology) mmut<zh602/zh602> (TL, TU) ZDB-PUB-200225-3; (mitochondrial crista disorganized) mmut<zh602/zh602> (TL, TU) ZDB-PUB-200225-3; (mitochondrion circular) mmut<zh602/zh602> (TL, TU) ZDB-PUB-200225-3
- mtx1a (metaxin 1a): (decreased functionality) WT + CRISPR1-mtx1a + CRISPR2-mtx1a + CRISPR3-mtx1a + CRISPR4-mtx1a ZDB-PUB-210226-2; (edematous) WT + CRISPR1-mtx1a + CRISPR2-mtx1a + CRISPR3-mtx1a + CRISPR4-mtx1a ZDB-PUB-210226-2
- nphp4 (nephronophthisis 4): (cystic) WT + MO6-nphp4 ZDB-PUB-120503-24; (cystic) WT + MO4-nphp4 ZDB-PUB-120503-24
- oip5-as1 (oip5 antisense RNA 1): (increased amount) oip5-as1<zf3140/zf3140> ZDB-PUB-190507-8
- pdx1 (pancreatic and duodenal homeobox 1): (hexose decreased amount) pdx1<uh10/+>; li1Tg ZDB-PUB-220202-28; (phosphoethanolamine increased amount) pdx1<uh10/+>; li1Tg ZDB-PUB-220202-28
- pik3r4 (phosphoinositide-3-kinase, regulatory subunit 4): (cystic) AB + MO1-pik3r4 ZDB-PUB-161125-3
- pip5k1aa (phosphatidylinositol-4-phosphate 5-kinase, type I, alpha, a): (cystic) TU + MO1-pip5k1aa ZDB-PUB-181016-17
- pip5k1ab (phosphatidylinositol-4-phosphate 5-kinase, type I, alpha, b): (cystic) TU + MO2-pip5k1ab ZDB-PUB-181016-17
- pip5k1ca (phosphatidylinositol-4-phosphate 5-kinase, type I, gamma a): (cystic) TU + MO1-pip5k1ca ZDB-PUB-181016-17
- pkd2: (cystic) AB + MO3-pkd2 ZDB-PUB-190625-10
- poc1b (POC1 centriolar protein B): (cystic) AB/TU + MO2-poc1b ZDB-PUB-140722-9; (cystic) AB/TU + MO1-poc1b ZDB-PUB-140722-9
- prkdc (protein kinase, DNA-activated, catalytic subunit): (absent) prkdc<yu27/yu27> (AB) ZDB-PUB-160828-5; (decreased mass density) prkdc<yu27/yu27> (AB) ZDB-PUB-160828-5; (decreased thickness) prkdc<yu27/yu27> (AB) ZDB-PUB-160828-5
- rag1 (recombination activating 1): (increased amount) rag1<t26683/t26683> ZDB-PUB-150620-8; (decreased amount) rag1<t26683/t26683> ZDB-PUB-150620-8; (cell cycle G1/S phase transition delayed) rag1<t26683/t26683> ZDB-PUB-190729-5; 4 more
- runx1 (RUNX family transcription factor 1): (absent) runx1<hg1/hg1>; ox1Tg; s896Tg ZDB-PUB-190810-3; (thrombocyte decreased amount) runx1<hg97/hg97> ZDB-PUB-210908-15; (hematopoietic multipotent progenitor cell increased amount) runx1<hg97/hg97> ZDB-PUB-210908-15; 4 more
- ruvbl2 (RuvB-like AAA ATPase 2): (cystic) ruvbl2<hi2394Tg/hi2394Tg> ZDB-PUB-040708-1
- si:ch211-213d14.3 (si:ch211-213d14.3): (decreased amount) si:ch211-213d14.3<zf3143/zf3143> ZDB-PUB-190507-8
- slc34a1a (solute carrier family 34 member 1a): (decreased functionality) WT + CRISPR1-slc34a1a + CRISPR2-slc34a1a + CRISPR3-slc34a1a + CRISPR4-slc34a1a ZDB-PUB-210226-2; (edematous) WT + CRISPR1-slc34a1a + CRISPR2-slc34a1a + CRISPR3-slc34a1a + CRISPR4-slc34a1a ZDB-PUB-210226-2
- socs3b (suppressor of cytokine signaling 3b): (macrophage decreased amount) socs3b<mdu24/mdu24>; gl22Tg/gl22Tg ZDB-PUB-230329-35; (neutrophil increased amount) socs3b<mdu24/mdu24>; i114Tg/i114Tg ZDB-PUB-230329-35
- sptb (spectrin, beta, erythrocytic): (hyperplastic) sptb<tb237/tb237> ZDB-PUB-001107-2; (increased size) sptb<tb237/tb237> ZDB-PUB-001107-2; (has extra parts of type erythroid progenitor cell) sptb<tb237/tb237> ZDB-PUB-001107-2
- stat5a (signal transducer and activator of transcription 5a): (male organism decreased amount) stat5a<mdu022/mdu022> ZDB-PUB-230904-64; (male organism decreased amount) stat5a<mdu033/mdu033> ZDB-PUB-230904-64; (male organism decreased amount) stat5a<mdu032/mdu032> ZDB-PUB-230904-64
- stc1l (stanniocalcin 1, like): (anatomical structure calcified) stc1l<mi610/mi610> ZDB-PUB-231115-8
- surf1 (SURF1 cytochrome c oxidase assembly factor): (decreased size) surf1<cri2/cri2> ZDB-PUB-230822-51; (decreased size) surf1<cri1/cri1> ZDB-PUB-230822-51
- tet2 (tet methylcytosine dioxygenase 2): (erythroid lineage cell morphology) tet2<zdf20/zdf20> ZDB-PUB-141217-4; (hematopoietic multipotent progenitor cell dysplastic) tet2<zdf20/+> ZDB-PUB-141217-4; (hematopoietic multipotent progenitor cell dysplastic) tet2<zdf20/zdf20> ZDB-PUB-141217-4; 2 more
- tlx1 (T cell leukemia homeobox 1): (decreased amount) tlx1<cq202/cq202> (AB) ZDB-PUB-231202-1; (decreased amount) tlx1<cq201/cq201> (AB) ZDB-PUB-231202-1
- togaram1 (TOG array regulator of axonemal microtubules 1): (cystic) togaram1<zh508/zh508> ZDB-PUB-200527-4; (cystic) togaram1<zh509/zh509> ZDB-PUB-200527-4; (cystic) togaram1<zh510/zh510> ZDB-PUB-200527-4
- trpm7 (transient receptor potential cation channel, subfamily M, member 7): (calcified) trpm7<j124e1/j124e1> ZDB-PUB-050413-15; (decreased functionality) trpm7<j124e1/j124e1> ZDB-PUB-050413-15
- tsc2 (TSC complex subunit 2): (protein serine/threonine kinase activity increased occurrence) tsc2<vu242/vu242> (AB) ZDB-PUB-101027-19
- ttc8 (tetratricopeptide repeat domain 8): (edematous) WT + MO3-ttc8 ZDB-PUB-080714-8
- vhl (von Hippel-Lindau tumor suppressor): (increased amount) vhl<hu2117/hu2117>; sh144Tg/sh144Tg ZDB-PUB-200508-9

Further genes annotated to more specific terms (105):
akr1a1a, ltv1, wnt5a, bcas2, cdc42, tulp3, lepb, kmo, foxn1, mpl, tert, cndp1, mmp2, myh9a, kirrel2, hlk, klf2a, abcd1, asxl1, abtb1, gfi1aa, nr5a1a, ufl1, epob, coq8b,
fn1a, csf1rb, atrx, dbl, bbs4, csf1ra, kirrel1b, tbc1d32, vgll4b, myb, mdm2, ift70, wt1b, lrp4, dnmt3bb.1, cyp17a2, dnmbp, epoa, tmem260, dnmt1, mafbb, npc1, foxp3a, nphs1, elmo3,
lrp2a, cyp21a2, dhx58, thpo, nostrin, myo1ca, ocrl, nup107, elmo2, myo1cb, flt3, clcn7, rag2, gp9, npnta, slc43a1a, pacsin2, gpr183a, nfe2, alms1, usp38, ponzr1, il7r, nr5a1b, elmo1,
srk, tbc1d8b, osbpl7, ncapg2, anln, npc2.1, emp2, inf2, cbl, pomca, ufm1, cyp11c1, apol1, irf2bp2b, zap70, iqgap2, cep55l, otg, kank2, lpar3, rad51, tnnt2a, wwtr1, mir142a, cfl1,
cdk20, ext2, ift88, fdx1b, bicc2

Phenotype: kidney
Cavitated compound organ located in the pleuroperitoneal cavity where hematopoiesis and filtering of blood occur.
Identifier: ZFA:0000529
Synonyms: mesonephros
Parent terms: is a cavitated compound organ; part of renal system; part of immune system; part of pleuroperitoneal region
Child terms with annotated genes: head kidney (55); posterior kidney (1); nephron (65); renal duct (24); kidney vasculature (3); kidney cell (3)
